Disease: systemic primary carnitine deficiency disease
Species: Homo sapiens
Database: Alliance of Genome Resources disease annotations
Description: An amino acid metabolic disorder that involves defective proteins called carnitine transporters, which bring carnitine into cells and prevent its escape from the body preventing the body cannot utilize fats for energy.
Identifier: DOID:14365
Synonyms: carnitine transporter deficiency; carnitine transporter, plasma-membrane, deficiency of; Carnitine uptake defect; Carnitine Uptake Deficiency; CDSP; CUD
Parent terms: is a cardiomyopathy; is a muscular disease; is a Hyperammonemia; is a amino acid metabolic disorder
Evidence codes: IAGP association of genotype and phenotype; IEA electronic annotation

Associated genes (1):
- SLC22A5 (solute carrier family 22 member 5): implicated, IAGP PMID:12408185; IAGP | implicated via orthology, IEA based on Slc22a5 (Mmu)
